Organism: Homo sapiens
Source: Harmonizome dataset Kinase Library Serine Threonine Kinome Atlas
Set type: kinase
Association: substrate-kinase associations from high-thorughput phosphoproteomics data
Measurement: protein phosphorylation by PSPA

Genes (100):
CD36, RAF1, REPS1, LIX1L, RRAS, MYBPC2, MAP7D3, DCBLD2, EPS8L2, EGFR, OBI1, H3C13, TRPV6, IRS1, TP53, UBASH3B, MYL9, STK38, GMPR2, STX4, CSNK1D, SMCR8, STK3, IRS4, AKT1S1,
GCLM, MTSS1, WDR62, USP47, SLC1A3, CREBBP, MYH2, MYH1, PARVB, PARVA, GIPC1, SLC12A2, MYH13, SNRK, CD5, EIF2AK2, PIGB, ERBB2, SHC1, ERBB4, PTTG1, TUBA3E, TUBA3D, ILK, ACAP1,
LPAR1, YBX3, SLC4A1, CXADR, INF2, PHLPP1, PRAG1, RASGRP3, BAIAP2L1, HNRNPF, PINK1, H1-2, CYTH2, TUBA1A, FHOD1, ILF3, ADAM10, ADCY2, KCNA5, ABLIM1, SLK, TPD52L2, TUBA1C, TUBA1B, STK38L,
CNOT12, JUP, CTNND1, PUM1, H3-4, RCC2, NUP133, CASR, BRAF, FOXG1, SLX9, BLVRA, H3C7, PIP4K2A, DAPK3, KIAA1549L, MAP3K11, SYNM, NOP2, CDR2L, H3-3B, MYOD1, NHERF1, HSPB8, NOLC1

Gene list: MEKK6
mitogen-activated protein kinase kinase kinase 6. This gene encodes a serine/threonine protein kinase that forms a component of protein kinase-mediated signal transduction cascades. The encoded kinase participates in the regulation of vascular endothelial growth factor (VEGF) expression. Alternative splicing results in multiple transcript variants. [provided by RefSeq, Jul 2014] (NCBI Entrez Gene Database, 9064)
